iModulon: Sulfate iModulon
Species: Escherichia coli K-12 MG1655
Database: iModulonDB, dataset precise1k
Regulator: Cbl and CysB
Function: Cysteine transport and biosynthesis; aliphatic sulfonate utilization and homeostatic response to sulfate starvation
Category: Uncharacterized
Overlap with the known regulon: precision 53%, recall 100%
Method: independent component analysis of an RNA expression compendium
Expression variance explained: 0.12%

Member genes:
- tauA (b0365): taurine ABC transporter periplasmic binding protein [Inorganic ion transport and metabolism]
- tauB (b0366): taurine ABC transporter ATP binding subunit [Inorganic ion transport and metabolism]
- tauC (b0367): taurine ABC transporter membrane subunit [Inorganic ion transport and metabolism]
- tauD (b0368): taurine dioxygenase [Secondary metabolites biosynthesis, transport, and catabolism]
- ssuB (b0933): aliphatic sulfonate ABC transporter ATP binding subunit [Inorganic ion transport and metabolism]
- ssuC (b0934): aliphatic sulfonate ABC transporter membrane subunit [Inorganic ion transport and metabolism]
- ssuD (b0935): FMNH2-dependent alkanesulfonate monooxygenase [Energy production and conversion]
- ssuA (b0936): aliphatic sulfonate ABC transporter periplasmic binding protein [Inorganic ion transport and metabolism]
- ssuE (b0937): NADPH-dependent FMN reductase [Function unknown]
- ydhP (b1657): putative transporter YdhP [Amino acid transport and metabolism]
- cbl (b1987): DNA-binding transcriptional activator Cbl [Transcription]
- yfgH (b2505): lipoprotein YfgH [Cell wall/membrane/envelope biogenesis]
- nlpA (b3661): lipoprotein-28 [Cell wall/membrane/envelope biogenesis]
- sbp (b3917): sulfate/thiosulfate ABC transporter periplasmic binding protein Sbp [Inorganic ion transport and metabolism]
- cdh (b3918): CDP-diacylglycerol diphosphatase [Lipid transport and metabolism]
- iraD (b4326): anti-adaptor protein IraD, inhibitor of sigma(S) proteolysis [Function unknown]
- ytiD (b4721): protein YtiD
